microRNA set: lipid modification
Species: Homo sapiens
Database: miEAA, miRPathDB GO Biological process mature

microRNAs (15):
hsa-miR-155-5p hsa-miR-9-5p hsa-miR-572 hsa-miR-205-5p hsa-miR-33a-5p hsa-miR-3678-5p hsa-miR-29b-3p hsa-miR-135a-5p hsa-miR-19a-3p hsa-miR-184 hsa-miR-543 hsa-miR-22-3p hsa-miR-21-5p hsa-miR-126-3p hsa-miR-152-3p
